# NR2F1 (nuclear receptor subfamily 2 group F member 1)

Organism: Homo sapiens
Source: ChEA3, ReMap ChIP-seq library
Content: genes near the strongest ChIP-seq peaks of the factor, merged over experiments

Putative targets (1451):
MIR5189, ZFPM1, MIR4722, CIRBP, MIDN, CTU2, RNF166, LINC00896, ZNF469, CIRBP-AS1, TUBB4B, TONSL, FAM174C, GREP1, TONSL-AS1, MIR6893, NUDT14, PKMYT1, PPP1R14B, REXO1, FKBP2, ZFTRAF1, ATP5F1D, CIMIP2A, KIFC2,
VPS28, MIR4674, NALT1, NOTCH1, SLC34A3, RHOT2, STPG3, CBFA2T3, RHBDL1, JAG2, STPG3-AS1, MAPK11, GPSM1, NELFB, PLCB3, WDR90, LHX3, SYNGR3, GFER, NOXO1, STUB1, RNF224, VEGFB, MIR126, HCN2,
PAQR4, CBARP, GATA5, MIR657, CYSRT1, MIR3065, AGPAT2, PIGQ, NHLRC4, JMJD8, RNF208, DNLZ, SSBP4, TOR4A, FUT7, LINC02908, ABCA2, MAPK12, NPDC1, MIR4673, LCNL1, PRR35, EFNA2, FOXH1, DNAJC4,
WDR24, FBRSL1, PTGDS, SNAI3, PABPN1L, CRIP2, CD151, ADSS1, CRACR2B, PAXX, MIR4740, MIR1250, PPP1R16A, MYRF, DPM2, MIR6775, SLC39A4, CLIC3, ZNF598, NPW, MRPS34, EME2, NME3, KREMEN2, PNPLA2,
MIR4669, FBXL16, ENTPD2, GALNS, METRN, TRAPPC2L, EGFL7, CCDC188, LINC02692, RN7SL219P, TBL3, ISYNA1, KLF16, ANTKMT, BAHCC1, NUBP2, NACC2, FGFR3, SNORA52, UBE2I, TRPT1, MCRIP2, ARC, SRPK3, PIDD1,
RPLP2, CCDC78, METTL26, HAGHL, NUDT22, RAB40C, MAFA-AS1, PIP5KL1, KCNT1, SOHLH1, CRIP1, NDOR1, TMEM203, OGFR-AS1, OGFR, MIR1-1HG, TPRN, CIAO3, POLR2L, TSPAN4, BAIAP3, ARID3A, CRMA, MSLN, CARD9,
ITGB2, MIR3186, ITGB2-AS1, MIR662, CPSF1, BSG, WFIKKN1, LINC01451, MAFK, PIEZO1, NRARP, LINC01547, SLX9, CXXC5-AS1, NHERF2, MSLNL, LFNG, CCDC187, TEDC1, COL9A3, FGFRL1, ARHGAP45, MIR661, RNF151, DUS1L,
CHTF18, PLXNA1, MRGBP, RPUSD1, HDAC10, MIR1-1, SSR4, RFNG, COL18A1-AS1, TSR3, GNPTG, MIR5093, GPS1, SLC25A22, SIRT7, MIR6777, MIR33B, IDH3G, DOK7, PANO1, SSNA1, SNORA78, ANAPC2, MAFG, SNHG9,
MILIP, RPS2, CLDN9, SECTM1, ANKRD13D, MIRLET7A3, PLEKHN1, MAFA, MIR4763, TMEM250, MIRLET7B, APRT, RBBP8NL, MIR1909, PERM1, INTS1, LRRC25, TBC1D10C, TCEA2, CD7, SOX18, ST6GALNAC4, DCXR, EHBP1L1, C1QTNF8,
MIR1286, FAM89B, CDT1, SNORA64, SAPCD2, MIR6849, PCYT2, SSTR5-AS1, SSTR5, ATP6V0C, MIR1234, TMEM210, SPSB3, ZNRD2, ZNRD2-DT, KIF26A, NOXA1, GPT, EXD3, LRRC26, KLHL17, SNORA10, CXXC5, PIP5K1C, MIR3621,
RAC3, RN7SL752P, LINC01971, MIR6813, PIM3, GNG13, FNDC11, NOC2L, KISS1R, MRPL28, SRMS, DGAT1, LTBP3, IGFALS, TJP3, CARNS1, COL18A1-AS2, MIR429, CDH15, MIR6821, RNU6-1238P, MIR200A, TTLL10, MIR200B, TTLL10-AS1,
NTHL1, TSC2, NPB, LINC02138, MICALL2, SLC33A2, DIPK1B, LYNX1, LINC00163, TBC1D24, CNN2, LYNX1-SLURP2, CENPX, ABCA7, UAP1L1, CACNA1H, PELATON, CHRNA4, MIR6848, SCX, LRRC45, AMH, PLXNB3, CABLES2, EXOC3L4,
LINC00165, MYO15B, MIR7112, MIR4321, ATP8B3, SCRT1, CASKIN1, PRR25, CDC42BPG, LINC00304, HES4, RNU6-2, GP1BB, TMEM259, MIR4648, MIR4758, PFKL, TNFRSF12A, MIR6765, ISG15, SNAI3-AS1, RGS19, MVD, DBN1, LCN12,
LRFN4, OPRL1, FLRT1, NTN3, MIR203A, SLURP2, TEKTIP1, NDUFB10, TUBGCP6, MLST8, ST6GALNAC6, JSRP1, OAZ1, PPP1CA, SOX8, BRICD5, CEND1, PTK6, MIR939, MIR6815, LMF1, MIR4761, ZDHHC8, COL18A1, CLDN6,
SIVA1, SLC6A18, TMEM204, MIR6787, RHOF, SLC26A1, PGP, R3HDM4, LINC01270, MIR4316, LINC01089, RECQL4, LRRC14, SETD1B, MTSS2, LY6D, SLC49A3, LINC00677, MIR6829, ADGRB1, SLC45A4, NSMF, ACTB, SNORA17A, PLXND1,
GPR137, SNHG7, TPSG1, PLEKHJ1, PCGF3, TNFAIP2, MIR6727, PTTG1IP, SIGIRR, UCKL1-AS1, PLXNB2, MAMDC4, PHPT1, NFIC, RPS6KB2, UCKL1, TELO2, SF3A2, PDLIM7, NACC1, LINC00482, MIR4472-1, ALYREF, ACAP3, TRMT1,
RPL3L, PVALEF, ENTPD8, MIR133A2, ZBTB7B, MIR6789, PUSL1, AMDHD2, ANAPC11, LINC00051, RPS21, LMTK1, AKT1, CYBA, SNORA77B, MIR4492, MIR3176, FASN, KCNK7, SLC6A19, TTYH3, AJM1, TBC1D17, HTRA3, RNU6-994P,
TMC6, C8G, PNKP, AKT1S1, MIR3189, TBX1, TMEM184A, MIR1227, SEMA4C, FBXW5, MAN1B1-DT, LCN10, THOC6, RPS6KB2-AS1, HSF1, BOP1, TMC8, MAN1B1, LAMA5, PLEC, LINC01970, MIR7114, MIR3619, PYCR1, PTX4,
HCFC1R1, MIR6768, SNAPC4, POLR2E, INTS11, CPTP, EEIG1, LAMA5-AS1, E4F1, SEPTIN5, MIR3188, WDR18, AGRN, PICSAR, TUBB3, JUND, MIR6722, MIR339, AXIN1, IDUA, EHD1, LKAAEAR1, SLC16A3, DGKQ, SSH3,
PTPRCAP, SLC19A1, AIRE, TMEM105, ICAM5, CELSR2, STX10, LCN6, IER2, PKP3, PEAK3, CLCN7, TAS1R3, CSNK1D, TNFRSF18, ACBD4, PLCD3, GRIN3B, LRRC24, RN7SL381P, RENBP, AK1, ATP5ME, ZBTB42, MIR6763,
MIR647, SLCO4A1, MIR192, LYL1, CYP2W1, NINJ1, MIR194-2, MYL5, ADRM1, TEDC2, EDF1, LINC00659, IL40, CCDC154, MKNK2, SLC38A10, MYADML2, LLGL2, TEX19, MIR4750, MIR6880, MIR1914, ULK1, C8orf82, MIR6808,
DCST2, DCST1, ICAM4, MIR711, PPP1R27, LINC00311, PDGFA, MIR4292, SLC52A2, TPSB2, FSCN1, TRAF7, CATSPERQ, ARHGDIA, TH, ZGLP1, MIR6726, IL17C, ACTG1, MIR194-2HG, LINC02870, P4HB, MCRIP1, PMPCA, ENTR1,
NEAT1, SNHG19, RPS15, GPIHBP1, ADGRA1, MIR6769A, MIR4686, ADGRA1-AS1, MIR202, DNASE1L2, SEC16A, PTOV1-AS2, MIR202HG, ZNF696, SNORD60, SREBF1, INS, MIR4672, ASIC4, INS-IGF2, VENTX, C9orf163, LINC01979, MIR1225, LCN8,
DVL1, FSCN2, QSOX2, PTPN7, MC1R, LENEP, EPPK1, CORO1B, TSEN54, CASKIN2, MIR7155, NAA10, EPN1, TBX2, RPL18, SPHK2, ARHGAP4, MAP3K11, UBL4A, CCDC88B, MPND, HELZ2, PCNX3, LINC00315, TRMT2A,
CPNE7, FBXL6, SKI, DPEP1, TNFRSF4, FBLN2, PSMG3-AS1, MIR3196, SACK1E, KCNH2, RN7SL260P, CTBP1-AS, SLC10A3, DAZAP1, MINCR, UPK2, LAGE3, OMP, FUOM, STAP2, APC2, RALGDS, INF2, U2AF2, MIR551A,
FLNC-AS1, ATP6V1F, RHPN1, SPON2, SMIM5, GRK2, BCL9L, PGAP6, LINC01342, PSMG3, SMCR5, LINGO3, PDIA2, DCST1-AS1, RANBP1, BIRC7, RHPN1-AS1, ADAMTSL2, UTF1, EPHA2, UQCC4, FDX2, GRIN2C, SPACA4, LINC01978,
TGFBR3L, CLCF1, MIR6746, MAP2K7, FRMD8, UNKL, FAM163B, HGFAC, PPDPF, NDUFAF8, TEPSIN, TMUB1, RHBDF1, ZNF512B, COX19, IQCN, MPG, TRMT61A, TSSC4, MIR6750, MMP17, MIR6816, FASTK, CCDC85C, AGAP3,
LINC01977, VPS9D1-AS1, FLNA, ENG, CABP7, GPER1, NKILA, MIOX, RN7SL697P, HEXIM1, GZMM, ADAM15, MALAT1, RARA-AS1, PRR7-AS1, ADM2, SNAPC2, COL7A1, NDUFS8, PLXNA3, POLRMT, NKPD1, MIR4749, GATD1, OSM,
TPSD1, LIF, LINC00963, LINC02116, NOTUM, MIR7113, GALK1, MXD4, CBX4, GDF1, PRDX5, TRMT112, CERS1, RNF223, LCN15, DBP, IQSEC1, ARVCF, GRINA, RN7SL838P, DEF8, THAP7-AS1, TANGO2, PRR7, CTSW,
RGS11, MIR4691, ADCK5, PSRC1, EFEMP2, THAP7, SAMD11, SBF1, MYMK, LSP1, PPIL2, GPR146, PMEPA1, ASS1, SLC25A45, SCYL1, ZBTB7A, GAMT, FADS3, PCSK4, REEP6, CARD19, MIR4692, TMEM198, GSE1,
FAAP20, CHPF, NUDT16L1, NANOS3, LRRC8E, PRAP1, SPATA2L, COL20A1, FDXR, CACTIN, EXOSC4, MIR6847, GDF15, PUS1, ECI1, CDC34, NOS3, KRT80, AMZ1, ABHD17A, GPAA1, LRCOL1, ARHGEF16, QRFP, FIBP,
SUSD2, ANO9, LINC00316, DOK3, BRF1, TPSAB1, RNA5SP463, C20orf204, ELOB, RNU6-859P, ANKRD39, ASB6, MIR637, MIR4505, MIR3677, GPX4, CABP4, GRIN1, CILP2, GET4, ANKRD23, LYPD2, UCN2, MIR940, GPR152,
RNPS1, ZNF276, NKAIN4, ARFGAP1, CCDC85B, TNNI2, RBM38, MIR4688, TBX10, SNORD68, MIR4326, MIR6749, MIR1228, BTBD2, BAIAP2, VPS9D1, MXRA8, FLAD1, LINC01993, BAIAP2-DT, WIZ, EMD, RPL13, MIR1470, MDK,
TNRC18, CHMP6, GLI4, GARIN5B, LBHD2, CDK5, MTA1, PACS2, HRH3, FBXL18, BAD, PYGM, SCNN1D, CYB561, SLC4A2, TCIRG1, OPLAH, CTSD, MIR4717, MIR181C, DNAJB1, MIR639, CTXN1, CALML5, WNK2,
MIR181D, C19orf25, DAPK3, COX6B2, TRAF2, RNA5SP296, MIR6846, LINC01836, UTS2R, F2RL3, GNAT1, UBALD2, MIR130B, TBX6, FAM3A, MIR301B, IL11, PTOV1-AS1, OTUB1, CKB, PFKFB4, TEX22, ACSF3, NUDT8, TRIM7,
RXRA, MIR6858, BCL2L12, IRF3, MAB21L4, SEMA3F-AS1, FGF22, CCDC57, TBX2-AS1, CFAP410, TOR2A, LSM4, MIR5587, CIC, RNU7-160P, LINC02875, BICDL2, RCE1, FPGS, ZNF628, CACTIN-AS1, DPP7, MRPL12, YJEFN3, LINC01983,
P2RX6, ADAMTSL5, GRIFIN, CEMP1, RHOD, WNT7B, RCOR2, ABCB9, TBXA2R, CPZ, RAPGEF3, GMPPA, ARL6IP4, TECR, GIPC1, MIR4298, LINC00205, NAT14, EFNA4, CEP131, POFUT2, RAI1-AS1, PRR36, SEMA3F, INPP5E,
MIR3960, PTOV1, PRMT1, LZTR1, CDK9, SLC25A10, CALML3-AS1, ZFP41, LINC01165, RPS6KA4, ARHGDIG, CALML3, ADAP1, MIR6784, AHNAK2, SNORD83B, TOP1MT, C20orf181, PPP4C, CLBA1, INPP5A, FERMT3, MIR612, ITGB4, LINC01962,
PTBP1, MIR6088, MIR3178, CYC1, CCDC106, PALM, TPGS1, RN7SL688P, MISP, U2AF1L4, SMPD5, CROCC2, MIR6785, PSENEN, SSC5D, PTRH1, HMG20B, CD248, SULT2B1, CFL1, XRCC3, MIR3132, MIR3177, MIR611, SRRM2-AS1,
LIN37, ZFYVE21, SRRM2, RNU6-446P, OGFOD2, SLC16A5, FEN1, TSPOAP1-AS1, CAPN10, LTBP4, CAPN10-DT, RASGRP2, MIR5088, LIF-AS1, MATCAP1, C9orf50, DMPK, MEN1, IGFLR1, MIR4479, CRB2, SNORD83A, TMEM258, TMEM134, CTRB1,
YTHDF1, MIR23A, ANKRD9, CHRM4, FADS2, TSPOAP1, SLCO4A1-AS1, MIR27A, ANKRD13B, MFSD12, AP3D1, GNA11, MIR24-2, DOT1L, ARAP1, LINC01786, YPEL3, TLE5, MAF1, OSGIN1, ASIC3, EXOC3L1, MIR3944, TNFRSF25, HOTAIR,
SPPL2B, LSM7, IRX4, ESRRA, KCNK4, NES, RIN1, PPP1R9B, GIT1, ARF1, CASTOR1, WDR97, OSBPL2, NPHS1, STARD10, SHARPIN, APLP1, P2RX2, MIR589, CBX8, SELENOO, CACFD1, E2F4, HOXC11, MIR142,
FAAP100, SNORD37, RHBDF2, TMEM151A, LGR6, NOL3, FOSL1, LINC00322, PTDSS2, HR, MIR26B, DEGS2, TMEM82, UBE2J2, HCFC1-AS1, FURIN, TCF3, SH2D3C, SLC2A6, TMEM190, SAMD14, YIF1A, MIR6786, PEX10, ZFYVE28,
HOXC10, TCF25, ADGRG3, SLC38A3, MIR4258, PDLIM2, TNFRSF6B, CFAP99, SLC25A34-AS1, FES, ALDOA, MIR4690, NCS1, APBA3, CA11, N4BP3, ARL8A, ASPDH, SSPOP, HOXC-AS3, CALY, FAM50A, GPR132, LMAN1L, MAP2K3,
PTGER1, IBA57, IBA57-DT, MRPL54, ABHD16B, MIR6753, MAP4K2, GJC2, SCAF1, COL6A1, SNED1, TRABD, CATSPERZ, PRSS57, JOSD2, ZNF581, ECHS1, ACY3, COL6A2, MIR4309, LINC02139, TXNRD2, TNK2-AS1, ASPSCR1, NUDT18,
HSPB6, PRSS33, EEF2, PROSER3, CKS1B, SEMA6B, RN7SL665P, ZNF580, CTDSP1, SIX5, RASAL3, CEP170B, DDX41, SLC25A34, RNU6-220P, SH3BP2, SHC1, FBLIM1, ELMO3, BRSK2, TRIP10, COMT, GPR108, SIPA1, MIR4656,
IER5L, DBH-AS1, HID1-AS1, AURKAIP1, RARA, SHH, ADAM8, RNU6-9, NTMT1, EXOC3-AS1, EXOC3, COMP, ERF, MIR6791, ZNF385A, NTSR1, MIR3620, SGCA, SDF2L1, UQCRC1, SNORD43, PRRX2, TRPM2, ICAM1, ADM5,
FLT4, DMWD, MED16, NXPH4, MIR4736, CARHSP1, SLC22A31, ADRA2C, LMF2, RRAS, MYO7A, OSBPL5, AP5Z1, SF1, MUS81, ISOC2, UBAC1, GPR35, SOCS3, MAP3K6, BCL3, DM1-AS, CCDC183-AS1, HSD3B7, HCFC1,
NCAPH2, PRSS27, SLC48A1, MIR183, GPR17, IGF2, SYT8, MIR96, PPP1R13L, MIR328, MIR124-3, TTC16, TRIM41, NOC4L, POLR1G, RABL6, MIR6803, ATP2A3, ACE, TACC3, MSRB1, AIP, MIR4638, DDX51, HID1,
ZNF467, HOXC6, LRRC10B, MIR4745, SLC6A6, MIR4488, TMEM129, TLE2, TMEM187, KMT5C, LINC02247, TRPM5, IGF2-AS, VIL1, MIR6752, MYBBP1A, HS6ST1, PRKD2, PLK5, MIR6802, TPD52L2, STK11, HSF4, MGAT3-AS1, DLL4,
RPL3, MIR196A2, PPFIA3, PRR5-ARHGAP8, SLC7A5, RAD9A, ASPG, LINC02874, ABHD8, PEDS1-UBE2V1, BRMS1, C19orf73, LINC00592, RNU6-244P, PEDS1, MIR4513, SDF4, SYNGR2, C8orf58, CPT1C, RN7SL402P, PWWP2B, BMP7-AS1, PRR19, DDA1,
REEP4, IFITM10, B3GALT6, RN7SL523P, B4GALNT4, LINC00686, LINC02166, LINC02323, MIR5684, SLC9A3-AS1, KIRREL2, MIR6887, FSTL3, MIR7109, NME4, ZDHHC19, ZBTB46, SLC51A, LINC01271, SH3TC1, AVPR2, CRABP2, MARCHF9, JUNB, C3,
GUK1, CDK4, CSNK1G2, UVSSA, PPP1R37, ATP2B3, RN7SL850P, KMT2B, EFNA3, LRG1, GGT6, MIR6804, C1orf35, LINC00528, LINC01311, FIBCD1, COPE, MIR5787, MIR185, SDC3, DDX49, NKX6-2, NAA40, ZMYND8, SPDEF,
MIR8085, SAMD10, FZR1, GNAI2, MGRN1, ZNF213-AS1, PAFAH1B3, GIPC3, HOXC9, RPL29, ODAD3, NHERF1, UBTF, MIR3615, B4GAT1, RN7SL684P, HIRIP3, KRT19, GEMIN7-AS1, MIR4252, CDHR2, RNF126, RASL10A, TMEM86B, RPL10,
RGL3, PRKCSH, MIR345, SETD1A, FXYD3, MADCAM1, LINC02913, OTOP3, UBALD1, KRT15, MIR182, MIEF1, BCAR1, FADS6, LINC02361, CCDC183, MIR4655, GMIP, CSTB, ZGPAT, ALDH3B1, PODNL1, LCN9, INO80E, RRP1,
TMEM89, SNORD125, SLC25A47, DOC2A, TLCD3B, FIMP1, PEX16, PPP6R1, RN7SL363P, LCN2, FREY1, FLNC, RAX2, MYBPC3, ARFRP1, AATBC, SCN4A, SLC25A29, PITPNM1, MIR6782, TRIM65, ALG12, RNA5SP124, TMEM141, HOXC-AS2,
PRKCZ, MMP25, EEF1A2, BID, KCNIP3, MIR1302-5, SCAMP4, PLIN5, RN7SL66P, ADAT3, CARD10, LINC01503, RN7SL513P, PLCH2, CTBP1-DT, GBGT1, NHSL3, DEAF1, SLC26A6, SBNO2, CRELD2, SNORA3C, L1CAM, DCAF15, PAOX,
AGXT, ACD, CHID1, GPC1, PARD6A, GNB1L, ZBP1, MIR6824, RTL10, MIR6742, P2RX1, AMN, RNF44, HNRNPF, PER1, MIR149, MIR4793, ESPN, HOXC12, PIAS4, UNC13D, UNCX, HEXIM2, HAUS7, BGN,
PRPF6
